# regulation of multicellular organismal process

Organism: Rattus norvegicus
Source: Gene Ontology annotations
Aspect: biological process
Further genes annotated only to more specific terms: 3312
Evidence codes: IEA electronic annotation

Any process that modulates the frequency, rate or extent of a multicellular organismal process, the processes pertinent to the function of a multicellular organism above the cellular level; includes the integrated processes of tissues and organs.

Genes annotated directly: involved in, IEA (47):
Ahr Ccn2 Ccn3 Ccn4 Csk Dicer1 Dlg5 Drd3 Dusp10 Erbin F10 F7 F9 Fat4 Fgf3 Gas6 Hgf Insr Itgb3 Jag1 Jph4 LOC134485743 Lrrk2 Mbd5 Mmp9
Mpl Nptn Pdgfb Pgf Pglyrp1 Pglyrp2 Pglyrp3 Pglyrp4 Pros1 Proz Prrg1 Prrg2 Prrg3 Prrg4 Rel Rela Robo1 Robo2 Sirt1 Tgfbr2 Tnfrsf1a Zfp287

Identifier: GO:0051239
Parent terms: is a regulation of biological process
Regulates: regulates multicellular organismal process
Child terms with annotated genes: regulation of cytokine production (923); regulation of epithelial cell migration (79); regulation of very-low-density lipoprotein particle remodeling (9); regulation of lipoprotein particle clearance (34); regulation of somitogenesis (7); regulation of ossification (148); regulation of heat generation (17); regulation of neurotrophin production (4); regulation of tissue remodeling (95); regulation of plasma lipoprotein oxidation (2); regulation of leukotriene production involved in inflammatory response (1); regulation of multicellular organism growth (85); regulation of hair cycle (31); regulation of respiratory gaseous exchange (27); regulation of system process (718); regulation of organ growth (139); regulation of hair follicle maturation (8); regulation of behavior (131); regulation of coagulation (75); regulation of cell activation (648); positive regulation of multicellular organismal process (1907); negative regulation of multicellular organismal process (1383); regulation of respiratory burst involved in inflammatory response (7); regulation of ovulation (3); regulation of penile erection (13); regulation of morphogenesis of a branching structure (68); regulation of mucus secretion (17); regulation of high-density lipoprotein particle assembly (5); regulation of chylomicron remodeling (3); regulation of cold-induced thermogenesis (154); regulation of amyloid-beta clearance (19); regulation of sperm capacitation (5); regulation of fear response (19); regulation of histamine secretion by mast cell (4); regulation of transcytosis (3); regulation of male germ-line stem cell asymmetric division (1); regulation of oogenesis (5); regulation of germ cell proliferation (8); regulation of adaxial/abaxial pattern formation (2); regulation of determination of dorsal identity (5); regulation of multicellular organismal development (1656); regulation of stem cell population maintenance (39)
